# Toothache

Organism: Rattus norvegicus
Source: Rat Genome Database disease ontology annotations
Evidence codes: ISO sequence orthology

Pain in the adjacent areas of the teeth.

Genes annotated directly (1):
- Npy1r (neuropeptide Y receptor Y1): ISO from CTD PMID:18809749

Identifier: DOID:9008251
Synonyms: odontalgia; odontalgias; toothaches
Parent terms: is a tooth disease; is a Facial Pain
